Relations of Homo sapiens CXXC4 in curated interaction databases, through Pathway Commons

CXXC4 interacts with APOD (BioGRID) [PMID 33961781]; APP (BioGRID) [PMID 21832049]; BCAR1 (BioGRID) [PMID 33001583]; BRD9 (IntAct/BioGRID) [PMID 26496610]; DVL1 (HPRD) [PMID 11113207]; ESR1 (IntAct/BioGRID) [PMID 31527615]; FBXO25 (BioGRID) [PMID 20473970]; FOXL2 (BioGRID) [PMID 22544055]; GPN3 (IntAct/BioGRID) [PMID 26496610]; PUS7 (IntAct/BioGRID) [PMID 26496610]; RAD51 (IntAct/BioGRID) [PMID 26496610]; RCVRN (BioGRID) [PMID 33961781]; TIA1 (IntAct/BioGRID) [PMID 26496610]; ZNFX1 (IntAct/BioGRID) [PMID 26496610].